Organism: Schizosaccharomyces pombe
Source: Gene Ontology annotations
Aspect: cellular component
Evidence codes: ISO sequence orthology

Genes annotated directly (1):
- dnf1 (P-type ATPase): is active in, ISO

Further genes annotated to more specific terms (12):
- clc1 (clathrin light chain Clc1)
- apl3 (AP-2 adaptor complex subunit Alp3)
- aps2 (AP-2 adaptor complex subunit Aps2)
- apm1 (AP-1 complex subunit mu)
- apm4 (AP-2 adaptor complex subunit Apm4)
- apl4 (AP-1 complex subunit gamma)
- apl2 (AP-1 adaptor complex beta subunit Apl2)
- chc1 (clathrin heavy chain Chc1)
- vas2 (AP-1 complex subunit sigma)
- apl1 (AP-2 adaptor complex subunit Apl1)
- cfr1 (CHS5-like protein Cfr1)
- bch1 (ChAPs family protein)

GO term: trans-Golgi network transport vesicle
A vesicle that mediates transport between the trans-Golgi network and other parts of the cell.
Identifier: GO:0030140
Synonyms: TGN transport vesicle; trans-Golgi network constitutive secretory pathway transport vesicle
Parent terms: is a Golgi-associated vesicle; is a transport vesicle; is a clathrin-coated vesicle
Child terms with annotated genes: trans-Golgi network transport vesicle membrane (10); exomer complex (2)
